GO term: protein urmylation
Species: Aspergillus nidulans FGSC A4
Database: Gene Ontology annotations
Description: Covalent attachment of the ubiquitin-like protein URM1 to another protein.
Identifier: GO:0032447
Parent terms: is a protein modification by small protein conjugation
Aspect: biological process
Evidence codes: IBA biological aspect of ancestor; IEA electronic annotation

Genes annotated directly (4):
- ANIA_00450 (putative PP-loop ATPase superfamily protein): involved in, IEA
- ANIA_10832 (Elongator subunit ELP2): involved in, IEA
- ncs2: involved in, IEA
- uba4: involved in, IBA
